NCIH1666_LUNG
Homo sapiens, Harmonizome dataset CCLE Cell Line Proteomics

Lung Adenocarcinoma cell line (Cancer Cell Line Encyclopedia)

Link: https://depmap.org/portal/cell_line/NCIH1666_LUNG
Set type: cell line
Association: gene-cell line associations by differential expression of genes across cell lines
Measurement: protein expression by mass spectrometry

Genes (349):
PTPRE, ARHGAP4, POP7, WWTR1, ABCD1, NOL4, MPV17, LGALSL, CRTC2, WBP2, STS, GTF3C6, TGFBR3, OGFOD1, APOC1, RPA3, COL11A1, PIK3R2, PPP2R1B, MICAL1, LRSAM1, GRB7, PALLD, MARK1, CHST3,
ABRACL, LRRC7, NME1, MON1B, VPS54, TANK, GIT1, CPQ, ARRB2, UBXN7, DPF3, TYW5, MSLN, LMAN1, FGD4, NCKIPSD, PPP6R2, HPGD, CC2D1B, UXS1, BIN3, SERPINA1, THUMPD3, PFDN2, PDK3,
RSPRY1, ZMYM4, RTL8C, LTV1, MBNL2, RTEL1, LIMS1, GGPS1, TMPO, CRYBG2, LIFR, LY75, UBASH3B, SMC1A, POLR2M, PDCD11, GARRE1, GALT, JTB, KLHL20, NACA4P, UBE2T, IQGAP1, RABEP1, GPKOW,
BRIX1, MIER2, SIN3A, RRM1, H1-5, VARS1, PRPF4, SCN11A, ZNG1A, PUDP, MSANTD2, TIMCC, GSTK1, PDZD11, OSTF1, GLMP, BCAS3, SAMSN1, TICRR, PRPSAP1, GPX7, PPIP5K1, TRIM72, KTI12, ANLN,
DHX30, DENR, SLC38A2, SCRN2, TBC1D9, RBM34, AAK1, ATL1, PODXL, LRP11, AFG2B, CASP5, SEC31A, HEATR1, ZNF277, TBC1D17, SETMAR, SINHCAF, ZFYVE1, UTP20, SQSTM1, PEX2, KRR1, SNX1, TUBB2A,
RTN1, SLFN11, ZCCHC24, SIPA1L1, SP100, DGCR6L, USP19, ARHGEF2, RNASEH2A, DCTN4, CCDC93, TMT1A, GIT2, NEK1, CCDC77, TMPPE, EEF2K, HDAC6, CSE1L, DIS3, DIS3L, SPICE1, RAB11B, ENO1, LUC7L2,
PARVB, IL13RA1, ATAD5, NUF2, ARHGEF28, ULBP1, ZPR1, MEF2D, IKBKG, SLC19A1, PCDHB2, IDH1, PNPT1, HOOK1, PDIA4, ARPIN, PKM, SPC25, CPSF7, LUZP1, KIAA1143, TEX15, SAV1, RFC4, TCTN2,
HSP90AB1, GPX4, RBM39, DAB2, TNS2, TOM1L2, AGFG2, TTN, NOP16, SCLY, CDC42, ING4, KRT5, XPNPEP1, PANK4, GORASP1, NXN, FTO, TRIT1, IK, PREB, PCBP4, CAB39, AIMP1, SLC23A2,
CCDC57, CLIC2, DOCK10, ARL3, CLUH, TAF12, ATAD3B, IGBP1, DTNBP1, CCL13, XAB2, EGFR, KDM2A, PSMC2, ENPP1, AURKB, NOP58, HSBP1, MAP1A, DENND4C, DYNC1I2, IFIT1, ESRP2, TFE3, PAK4,
TNFAIP3, KDM6B, SYTL2, SZRD1, C14orf119, SMC4, USP47, SMC2, RNGTT, PIBF1, RBFA, TAB3, GINS1, PI4KB, DIAPH2, NOS1AP, G3BP1, MYO1D, PIP4K2C, CTNNA2, PRPSAP2, TBC1D12, ANKRD13A, EREG, MAPKAPK2,
LIMK1, HERC1, SHROOM1, SNRNP70, LAMA2, DDX47, PAXX, NUBP1, SOS1, EPHA6, CAPG, UBE2V1, CRELD2, HMGN1, NUP160, AKR1D1, DDX54, DNAJB2, GTF2IRD1, TRIP11, POLR3H, DDX59, GARS1, MAPK3, SNX9,
WDR44, CFAP418, PTMA, SRGAP1, RUVBL1, HPCAL4, PRICKLE4, ATP5F1D, NKRF, KRT9, SUMF2, PLEKHA1, NAA30, OGFR, NEDD4, TUBG2, N4BP1, DENND10, TMEM231, HEMGN, ALCAM, EDC3, GMEB2, PIK3CA, EIF2B5,
NFKB1, LACTB2, AARSD1, ARL6IP6, KIF5A, MB, LRRC57, PITPNA, MID2, IRGQ, ENO2, ERCC4, ANXA7, PTPRB, QTRT1, PPP2R5D, AHCYL2, TSPAN13, CBLB, NUP210, PPP1R21, TRIM22, RNH1, YWHAQ, VPS51,
SH3GLB1, FAM120B, TMC4, EIF6, SPCS2, RBMXL1, VAPB, PLPBP, PRAG1, SEMA3B, LPP, TPBG, MINDY3, MANBA, NEK9, SHROOM3, RUBCN, ID1, METTL14, NME7, ACTL6A, PIK3AP1, GSTO1, NDUFA9
